Organism: Homo sapiens
Source: ChIP-Atlas target genes
Method: ChIP-seq peaks within 1 kb of the transcription start site, averaged over public experiments; at most 1,000 genes are listed

Genes ranked by mean peak score (1000):
SNTB2, GBA1, IRGM, PAXBP1, RPL17-C18orf32, RPL17, YARS1, TRIM39, CLN5, CCL4L2, CCL4, ITGAL, FCRL6, B3GNT8, EIF4A2, LY9, RPL5, KDM3A, SAMD3, COPS4, UQCRC2, RPL38, UBB, WDPCP, MDH1,
CNOT10, BNIP1, RAB29, IFNG, PTK2, SIPA1, SURF6, HLA-DMB, COQ10A, ZNF668, FNIP1, SH2D2A, NTRK1, RBSN, NDUFC2-KCTD14, NDUFC2, CXCR5, TMEM106B, CALM2, ATXN2L, MAPK1, PAFAH2, OTULIN, SLAMF8, CCDC146,
GRAP2, BPNT1, MS4A1, MC1R, TTC21A, GORASP1, NUCKS1, ATP2C1, FAM185A, KSR1, SIRAL2, NME1-NME2, NME1, KRI1, ZSWIM1, AP1G1, CSTPP1, STX11, INO80C, USF3, MFF, PIGV, GTF2H4, MAP1LC3B2, KANSL3,
CCAR2, TC2N, TMEM245, LAIR1, TBC1D19, MCUB, CD28, GSTA4, ATXN7L2, GFM1, UBE2F, TSC1, GFI1B, PSMD1, GZMM, ZNF101, SIRT4, ICAM2, DYNC2I1, SMG6, SLC3A2, FASTKD1, LSP1, MZB1, COPB1,
LGALS8, EPHA1, STEEP1, ZSCAN23, NFAT5, FYCO1, DHX8, SLC33A1, TRIP4, ARL14EP, NUF2, MRPL1, SHQ1, FOXJ3, ZNF3, SH3GL1, SSBP1, TRAF3IP3, GPHN, MYL12A, PSMF1, POLI, DNAJC2, SPATC1L, IPO4,
NBEAL2, KDM1A, IFI16, SEPTIN9, HSP90B1, OSBPL8, GEMIN7, RPS7, STAT3, MITD1, ZNF250, RAD51AP1, FERRY3, WDR74, LARS1, ZC3H6, PSD4, SUSD3, THOC1, DNAJB12, PDE7A, KMT2D, ZNF785, BUD13, MAD1L1,
RBBP5, RAB27B, TBPL1, HMGB1, PALD1, USPL1, SETDB2, CAB39L, LAX1, RBL1, ARMC1, POLR2J3, MTF2, PGS1, EVL, RAB18, SRSF9, GINM1, DYNLL1, GALM, DRAP1, C11orf68, SNRPE, DSTYK, KIF2A,
FRA10AC1, BIRC3, SH2B1, AP3S2, SSH2, CPLX3, CCNL1, SCNM1, LYSMD1, SAR1B, PTPN22, LOC112694756, CLTC, KLHL6, PRDM1, LASP1, UBXN6, SEPTIN6, USP30, RAB3GAP1, TNFRSF10C, CCNC, EIF3G, APOBR, DMAP1,
GNG4, R3HCC1, LNPEP, TMEM242, MNAT1, PARVB, DBF4B, GNB2, LYSMD3, NBN, CUEDC2, LAPTM5, EGR2, UQCC6, CCDC59, U2SURP, PPP1R16B, CWC25, ALG10B, AOAH, PAK1IP1, C6orf52, DPP9, ZSCAN30, DENND11,
BTRC, IVNS1ABP, ICE2, RGS14, DENND4A, ARID5A, IRF9, MDC1, INTS12, GSTCD, SPATA6L, WTAP, SOD2, RFC1, COG3, TMEM41A, BCL2L13, ESRRA, ZNF408, ARHGAP1, MORN3, HIF1AN, POLR3B, CYP51A1, NDUFB3,
HYCC2, HUS1, IFT56, TNFSF14, RPS26, NOL3, TM9SF4, RAB37, CDK5RAP1, SLC27A3, C17orf75, SUSD1, NCBP3, ZNF646, TOR1AIP1, RNF138, KLHDC10, H1-4, NR1H3, ACP2, SMG7, CCDC66, ALG10, KAT5, TOMM22,
CLU, WWOX, COX16, CYP2R1, GTF3C3, RABGGTA, POLR1F, NUP54, ABCD4, NUDCD1, MGAT5, PSMA1, SDAD1, TMBIM4, ZEB2, TATDN3, NSL1, VPS72, H4C3, CDK17, FYN, ZNHIT2, TXLNB, CDIPT, ASXL2,
MRPS23, WHR1, DXO, SMG8, RUNX1, LRRC59, SYT7, CEP192, CD226, RASGRP1, GPN1, FRMD8, CCDC121, TTC21B, CTSC, SREK1IP1, CWC27, NPAS4, WDR36, IGF1, CD200R1L, CCR1, UCHL5, SARNP, RO60,
ORMDL2, NDUFAF5, ESF1, ARHGAP31, USP3, THUMPD1, CTNNB1, ZNF749, IFT38, DHRS13, RPP14, HTD2, RPS3A, MRPS31, ARSA, DRG2, GTPBP8, DDX18, MTOR, CSK, NOTCH2NLA, LSG1, HS1BP3, MMADHC, EIF2D,
ASF1B, RRP8, ILK, RGS3, SF3A3, YLPM1, ACBD6, TMEM229B, RAD54L2, H4C12, STAP1, TIMM22, CCDC77, ZNF554, SELPLG, TAB1, STX18, TTC39C, PEAK1, HMG20A, ADPRS, NDUFS3, KBTBD4, ATP5MC2, TMEM167B,
SRRM3, ARHGAP30, PRPF18, DGKD, MRPL21, IGHMBP2, STX16, ORC4, MBD5, ATP5MJ, RAB4B, KDM5A, IQGAP2, CFLAR, TBL1X, EIF3D, FAM227B, DTWD1, KRIT1, ANKIB1, SPOP, MICOS13, HSD11B1L, H1-2, SELENOH,
PPIL3, NIF3L1, POLR3A, RUVBL1, FRK, CCNI, ARL8B, NOTCH2, DYRK4, UBE2B, CDKL3, TIMM9, KIAA0586, ZNF827, C18orf21, DCP1A, CEP85L, UPF2, MED23, TRAPPC12, WNT2B, PPP5D1P, CALM3, TCF7, TNFSF15,
SNAP47, JMJD4, RABGAP1L, MCOLN1, UBXN10, PLA2G2C, UCKL1, TSPOAP1, NFYB, NEDD9, CALM1, ZBED5, BAZ2A, MRPL39, PXK, MRPS15, PPP1R9B, TFPT, PRPF31, NOTCH2NLC, MRPL53, POLQ, RAB5IF, ILF3, H4C15,
H4C14, WARS2, RESF1, ZNF165, GALK2, COPS2, ZBTB45, HMGCL, CD55, SLC35B1, IL2RB, C3orf86P, UTRN, NOD2, KBTBD6, COMMD2, BZW1, ZMAT5, UQCR10, LAMTOR5, TOB2, EIF2B5, HNRNPA1L2, TBC1D10C, LMNA,
MAT2A, TAMM41, CFAP418, PPP6C, SEC13, LRRC37A3, ARID2, SNX10, MEF2A, PPIP5K2, GIN1, SPATA13, NDUFS7, CCDC88A, PRKCE, INTS4, VTA1, TBCK, RGL4, NMBR, AIMP1, DOCK8, MDM2, RGS1, WDR70,
ELP3, DNAJC25-GNG10, DNAJC25, GPR137, DNAJC24, DCDC1, MRPS18C, HELQ, FAN1, DFFA, DCAF10, KPNB1, CIAO3, EXOC5, AP5M1, SMN2, SMN1, LARS2, COPS7A, MKRN2, CIAO2B, CES2, NDUFB7, KCTD9, CDCA2,
GABARAP, GZMB, ZSCAN25, ZBTB4, POLR2A, CD247, LRIG1, INTS5, OGA, EEFSEC, ME2, SBNO1, KIAA1191, GZMK, STYK1, PEX3, ADAT2, CLINT1, RUNX3, NAMPT, ABLIM1, SMG5, SDCCAG8, CEP170, TPK1,
EIF2B3, TTC4, KCNAB2, ZNF778, ZKSCAN4, TMEM68, TGS1, CAPG, NRL, DHRS12, DNAJC11, MTFR1L, TUT1, KIAA1958, HSDL2-AS1, RHEX, NCR3, LIMS1, FAM110A, ZDHHC13, RELA, ANKRD46, SLC25A23, SMC2, NFE2L2,
CBR4, BATF, OTUD4, ZNF148, PTK2B, TSSC4, SF3B6, FAM228B, DENND2D, NFKB1, POLDIP3, PIKFYVE, ATG4C, GORASP2, ZKSCAN3, SCAND1, MDP1, C2CD5, OCIAD1, PARP8, DDX19A, CRB1, CUEDC1, COPS7B, POLG,
ATP2B4, RPL37, HTR5A, DEF6, SNRPD3, GUCD1, SLX9, CAPNS1, YTHDC1, CELSR3, ALKBH2, COMMD9, NBPF15, GREM2, NKG7, ZW10, RPL22, NOTCH2NLB, PCBP2, FRG1, ETFDH, DBNDD1, C4orf46, RPL29, IL16,
DUS1L, RPLP0, MRPL19, TAB2, NECAP2, PSMD9, HPD, MRPL44, SLX1B, SLX1A, BOLA2B, BOLA2, RCE1, POLR1H, RTCA, N4BP2L2, RASSF5, ITGA4, DCP1B, ARK2N, SPRING1, RNFT2, WASHC2C, CFAP20, PKD1,
EBP, SPTBN4, BLVRB, RFFL, MRPS22, SCAP, FAM8A1, SRP54, OXSR1, BLOC1S6, ZNF23, CXCR1, TEX2, PTPN2, ARSG, H2BC5, CASP8, ZMPSTE24, TEFM, MRPL12, SUN1, ULK4, CEP120, TTC32, UBC,
TBC1D13, TMEM170A, TRIP11, NDFIP2, TAF15, ZNF609, OGT, EPS8, CXCR3, UTP25, SLFN12L, LOC388282, IL18RAP, DCAF11, BBS1, RGPD8, RGPD5, PARP9, DTX3L, CCL3, LUC7L2, FMC1-LUC7L2, FMC1, DLEC1, METTL9,
PUS7L, IRAK4, TNPO1, TMEM248, IFRD2, TCAF2, TOP3B, TACO1, WASHC2A, IL21R, BRWD3, PPCDC, SPHK2, RPL18, TSFM, STAT1, HNRNPUL1, CCDC6, RHOT2, TRIP12, FBXO36, TUBGCP6, ZNF416, BCAS3, TIMM10,
SLFN13, NSA2, GFM2, DDX5, CIC, TESPA1, TMEM101, STOML2, CSTF1, CDK1, AURKA, COX7C, GPR171, STOM, KLRD1, NOL8, CENPP, RAPGEF2, BCLAF1, USP1, RGPD6, TTI1, RPRD1B, CHD1L, AQR,
VPS37A, CNOT7, CBLL1, TSEN15, MOB4, AHCYL2, ZWILCH, RPL4, MRPS14, NBPF12, ZNF335, DNAJC15, VPS4A, HEXIM2, BRDT, HSFX3, WDR24, NME6, STAMBPL1, LACTB, INVS, ERP44, PRKDC, MCM4, ABCF3,
ZNF212, BRF2, RSF1, AAMDC, RRM2B, TES, DCLRE1B, AP4B1, ARHGAP45, ZNG1E, BORCS7, GALNT10, ASNS, ZBTB43, SNAP29, PI4KA, NSFL1C, NLE1, HEXIM1, GMFG, SLC25A16, EIF1B, KAT6A, PDXDC1, SAMD4B,
UIMC1, DPY19L4, TOMM6, SS18L2, SEC22C, ZNF444, SPTLC1, SIRT2, NFKBIB, SLC25A3, NCSTN, COPA, PIK3CA, PDE4D, SSRP1, RMND1, NR1H2, MYO1G, XTBD1, DCPH1, POR, SLC16A13, C8orf33, RRP15, PEX39,
ERCC5, ARAP1, NSUN6, COX6C, TRIM46, KRTCAP2, ZNG1C, GNE, SLC39A6, GTF2B, CCDC174, SERPINB1, RSRC1, SFRP4, BOLA2-SMG1P6, CST7, ICAM1, THRAP3, SLC25A51, FAM53C, CDC25C, APOL2, ZCCHC4, TRMT61B, PPP6R1,
EIF3E, INKA2, ECT2, DDX20, COX7A2, PSMD3, ATF6, TIMP1, BORCS5, NADK, ISG20, PIGO, NOL11, PHIP, CHD8, IL4, TM2D1, FLAD1, CUTA, DHX33, ANGEL1, ACAP1, UBE2I, CALCOCO1, AARS2,
ZNHIT1, TTI2, TSC22D4, PLOD3, GALE, CHCHD3, NEURL4, FAM133B, OPA1, RFX7, MRPL28, RPTOR, PLD3, SLC24A1, INTS14, ITGB3BP, EFCAB7, DAPP1, SNRPD1, CHMP7, PIK3CG, TADA1, NDUFAF1, CCDC90B, B9D1,
H4C2, LRPPRC, CMSS1, YTHDF2, TJP3, NFKBIA, GPR18, ANP32E, ZNF197, BPHL, ZDHHC14, BCL6, AIM2, NAPA, MIA2, ATG101, ITFG2, ERLIN2, NIBAN3, H4C11, ZNG1F, SLA, MRPL24, ANKRD13C, DDA1,
DDX46, VAMP4, PHF5A, ITGAX, ACO2, SPRYD4, RNF141, PRKAB2, H4C4, SUCLG2, PPP4R3B, INTS10, DOCK2, ATAD2, RPL27, PHB2, MGAT4A, C21orf91, PPP2R5B, TBP, PSMB1, MRPS33, GABPB2, NOL12, RNF216,
IL19, UBQLN1, CWC22, PLEKHM3, IL5RA, TSPAN10, NPLOC4, DNAJC1, SUPT5H, ATAD2B, TOR2A, POLR2E, CLDN12, CKAP2, SULT1B1, PUM3, PMPCB, PJA2, EIF3F, WIZ, ZNF770, TMEM259, NBPF11, EXO1, RBM48,
PEX1, CORO1C, TOMM5, FEM1B, CDC16, C9orf72, TSEN54, SIRT3, RPL12, PSMD13, LRSAM1, CASKIN2, FGFBP2, CHIC2, ATPAF2, CSNK1G2, SEPTIN2, HDLBP, FEM1A, KRTAP16-1, EIF1AD, BANF1, NOP16, HIGD2A, ANKRD26

Factor: TBX21 (T-box transcription factor 21)
